microRNA set: positive regulation of ion transmembrane transporter activity (GO:0032414)
Species: Mus musculus
Database: miEAA, GO Annotations indirect mature

microRNAs (13):
- mmu-miR-362-3p
- mmu-miR-26a-5p
- mmu-miR-297c-5p
- mmu-miR-297b-5p
- mmu-miR-466f-3p
- mmu-miR-188-5p
- mmu-miR-466q
- mmu-miR-1903
- mmu-miR-329-3p
- mmu-miR-223-3p
- mmu-miR-467f
- mmu-miR-669c-3p
- mmu-miR-297a-5p
